Set: Retinal Degeneration
Species: Homo sapiens
Database: Harmonizome dataset DisGeNET Gene-Phenotype Associations
Link: https://www.disgenet.org/browser/0/1/0/C1834330
Set type: phenotype
Association: gene-phenotype associations curated from genetic association studies
Measurement: genetic association by data aggregation from genome-wide association and other genetic association studies

Genes (125):
MFRP PEX7 RRH NECAP1 POMGNT1 PRPF4 SUMF1 GABRG2 PPP3CA RHO GNPTAB CFH UBA5 HSD17B10 CD36 BCL2 PRPF3 CX3CR1 RPGRIP1L CYFIP2 C1QTNF5 TTC21B DHDDS TUBB4B LZTFL1
ACTL6B KCNJ10 MERTK IFT80 KCNB1 CP TRAK1 CWC27 CERKL MICOS13 CEP164 GNB5 RPE65 CACNA1B CNKSR2 CFB SLC19A2 NR2E3 WRN OFD1 BAX RAX2 GRIN2D AARS1 SYNGAP1
MCOLN1 NPHP1 BBS2 NMNAT1 AP3B2 PDE6B OPA1 CTNNB1 BBS1 NRL IFT172 YWHAG SLC1A1 ATXN7 IMPDH1 PANK2 SYNJ1 CNTF CCL2 TMEM67 NUS1 SLC1A2 SCN8A WWOX ARV1
CLN6 DNM1 HCN1 SLC13A5 APOB PARS2 GDNF AHI1 PITPNM1 TPP1 CFAP410 NOS3 FTL SOD1 PHYH BDNF BBS4 FGF12 POMK ARG2 GABRB2 USP45 CLN5 LMNA MAB21L1
PRPF8 ATP6V1A SZT2 CYP4V2 MTTP CCDC28B C3 RDH12 CLU CRX SCN3A TULP1 RGR KCNA2 PNPLA6 CACNA1A EEF1A2 RPGR CRYGC MAN2B1 DMD CLTC NTRK2 SDCCAG8 STXBP1
